# FAM200B (zinc finger BED-type containing 11)

Organism: Homo sapiens
Source: ChEA3 tissue library, muscle
Content: genes co-expressed with the factor in samples of this tissue

Co-expressed genes (300):
FRG1, PDCD10, PFDN4, TMA16, RPS27L, POLR2K, SRP19, ARL3, IFT25, MED31, TXNDC9, RBIS, IFT74, TMCO1, TBCA, DCTN6, MAGOHB, SEC61G, FRG1CP, LY96, CFAP36, SNRPB2, SUMO1, EEF1E1, NUCB2,
PPIL4, ANKRD49, CD58, SF3B6, PPIL3, TMEM267, COMMD2, TOMM5, NDUFAF2, CFAP300, TAX1BP1, C8orf48, TAF9, TMEM126B, DERL2, SUB1, OSTC, SFR1, EAPP, RPL26L1, SARNP, ANAPC10, PSMG2, SCFD1, METTL18,
YAE1, LSM8, C2orf76, NIFK, ALG5, SRP54, CHMP5, TAF12, TMEM14A, NAT1, SSBP1, GGCT, CETN2, PIERCE2, RWDD2A, COX7A2L, DUSP11, DAD1, SDAD1, FAM229B, MCTS1, VEPH1, TVP23B, OST4, SREK1IP1,
RSL24D1, ACP1, DCAF13, CDK7, ZCCHC17, IFT43, NEDD8, ENY2, NRBF2, NOL7, CKLF, GTF2H1, LSM3, JKAMP, OSCP1, IER3IP1, GNPDA2, CASP6, MBIP, UFM1, KIAA1586, RBM34, DPY30, ATG12, COQ10B,
DYNLT2B, CSTA, LSM1, DYNLL1, MRPS14, TRMT112, EXOSC1, GTF2A2, CENPS, COMMD6, DGUOK, DNAJC25-GNG10, C1GALT1C1, RFC1, RPL34, CRIPT, ATG3, MRPL32, AK6, MED19, CEP15, RPL36AL, MRPS21, ARL13B, PAK1IP1,
CCDC82, RTRAF, DYRK4, TSLIG1, PDZD11, HIKESHI, SLC35A1, SERF2, RBMX2, C11orf58, SS18L2, POP5, PSENEN, NMI, NDUFC2-KCTD14, FUNDC1, DYNLT1, RBM7, WASHC3, LAMTOR3, LSM5, ZNF830, TXNDC17, SEC61B, OSTCP1,
PHAX, NOP10, TXN, C1orf54, MPHOSPH6, CWC27, HNMT, SEC11A, GTF2H5, AL592183.1, DNAJC8, UBE2V2, TMEM60, ARL1, ATP6V1G1, CNIH1, ZCRB1, PSMA5, DYNLT3, CCDC59, COMMD3, RNF181, PBDC1, RARS2, COMMD8,
BRIX1, VCF2, CCDC112, THYN1, CISD2, FSAF1, AGA, ZUP1, HAUS1, PDCL, ORMDL2, DPCD, COX7A2, SPA17, SEM1, KRCC1, BLOC1S2, PPCS, RPP40, IFTAP, RPL32P29, RIOK2, RPL35A, SPCS2, RBX1,
SNRPE, PTS, LCA5, CFAP96, PSMA4, PFDN5, ZNG1E, MEA1, POC5, TMEM216, FKBP7, LRRC75A, RPS3AP5, ABRACL, TCEAL8, ADPRM, CCDC167, RPL31, SDF2, ORC5, RP11-34P1.2, RP11-466H18.1, ATP5F1E, PPP2R3C, RP3-423B22.5,
BUD31, THUMPD2, HSF2BP, RP4-706A16.3, TEX30, DNAJC15, RP11-235D19.2, EEF1AKMT1, LRIF1, VPS29, LEO1, NPM1P40, TMBIM4, RP11-452N17.1, IFT20, C14orf119, PIN4, C11orf98, RPL34P27, RP11-572P18.1, CDC40, RP11-405L18.4, RP11-112J1.1, RPL34P6, CTD-3236F5.1,
SWI5, RAB11A, MRPS18C, RP11-25I15.1, RP11-16F15.2, TMEM17, RPL34P34, RPL37P6, RPL21P10, RP11-203F10.6, RP11-613M5.2, IQCK, MRPL47, RP11-314A20.1, NACA3P, ARMCX7P, PSMA2, TMEM35B, GSKIP, RPS19, FRG1BP, RP4-612B18.1, ANKRA2, CMKLR2, RP1-102E24.1,
RP11-624L12.1, RP11-466F5.3, RMND1, RP11-347C18.1, RP11-175B9.3, POLR1F, RPL21P131, RP11-267J23.1, CFDP1, BNIP1, RPL3P8, RPS18P12, RPL26P19, RP11-864N7.2, RNF113A, COA4, ATOX1, RPL7P24, RP11-30K9.1, RP11-7F17.1, RPL18AP3, ATP6V0E1, TCEAL9, UBL5, MRPL13
